Disease: neuronal ceroid lipofuscinosis
Species: Mus musculus
Database: Rat Genome Database disease ontology annotations
Description: A group of severe neurodegenerative diseases characterized by intracellular accumulation of autofluorescent wax-like lipid materials (CEROID; LIPOFUSCIN) in neurons. There are several subtypes based on mutations of the various genes, time of disease onset, and severity of the neurological defects such as progressive DEMENTIA; SEIZURES; and visual failure.
Identifier: DOID:14503
Synonyms: Batten Mayou Disease; Ceroid Storage Disease; hereditary ceroid lipofuscinosis; Kuf's disease; Kuf's disease autosomal recessive; Kuf's Diseases
Parent terms: is a Nervous System Heredodegenerative Disorders; is a lipid storage disease
Child terms with annotated genes: neuronal ceroid lipofuscinosis 15 (1); neuronal ceroid lipofuscinosis 4 (1); neuronal ceroid lipofuscinosis 1 (13); neuronal ceroid lipofuscinosis 7 (1); neuronal ceroid lipofuscinosis 8 (1); neuronal ceroid lipofuscinosis 8 northern epilepsy variant (1); neuronal ceroid lipofuscinosis 10 (1); neuronal ceroid lipofuscinosis 2 (2); neuronal ceroid lipofuscinosis 13 (1); neuronal ceroid lipofuscinosis 5 (1); neuronal ceroid lipofuscinosis 6A (8); neuronal ceroid lipofuscinosis 6B (1); neuronal ceroid lipofuscinosis 3 (4); neuronal ceroid lipofuscinosis 11 (1)
Evidence codes: IAGP association of genotype and phenotype; IEP expression pattern; IMP mutant phenotype; ISO sequence orthology

Genes annotated directly (51):
- Abhd16b (abhydrolase domain containing 16B): ISO from ClinVar PMID:19822871
- Adrm1 (adhesion regulating molecule 1 26S proteasome ubiquitin receptor): ISO from ClinVar PMID:25921748
- Arsg (arylsulfatase G): ISO from OMIA PMID:12951908
- Atp13a2 (ATPase type 13A2): ISO from CTD PMID:22022275
- Bhlhe23 (basic helix-loop-helix family, member e23): ISO from ClinVar PMID:25921748
- Cables2 (CDK5 and Abl enzyme substrate 2): ISO from ClinVar PMID:25921748
- Chrna4 (cholinergic receptor, nicotinic, alpha polypeptide 4): ISO from ClinVar PMID:19822871
- Clcn3 (chloride channel, voltage-sensitive 3): IMP PMID:12059962
- Cln3 (CLN3 lysosomal/endosomal transmembrane protein, battenin): ISO from CTD; ISO from ClinVar PMID:10332042
- Cln5 (ceroid-lipofuscinosis, neuronal 5): ISO from ClinVar PMID:10953198
- Cln6 (ceroid-lipofuscinosis, neuronal 6): IAGP PMID:11791207; ISO PMID:11791207; ISO from ClinVar PMID:12673792; 2 more
- Cln8 (CLN8 transmembrane ER and ERGIC protein): ISO from ClinVar PMID:10508524; ISO from CTD PMID:22302580
- Col20a1 (collagen, type XX, alpha 1): ISO from ClinVar PMID:25921748
- Col9a3 (collagen, type IX, alpha 3): ISO from ClinVar PMID:25921748
- Ctsd (cathepsin D): ISO from ClinVar PMID:16199547
- Ctsf (cathepsin F): ISO from ClinVar PMID:16199547
- Dido1 (death inducer-obliterator 1): ISO from ClinVar PMID:25921748
- Dnajc5 (DnaJ heat shock protein family (Hsp40) member C5): ISO from ClinVar PMID:14534157; ISO from ClinVar PMID:17576681
- Eef1a2 (eukaryotic translation elongation factor 1 alpha 2): ISO from ClinVar PMID:19822871
- Fndc11 (fibronectin type III domain containing 11): ISO from ClinVar PMID:19822871
- Gata5 (GATA binding protein 5): ISO from ClinVar PMID:25921748
- Gid8 (GID complex subunit 8): ISO from ClinVar PMID:25921748
- Gmeb2 (glucocorticoid modulatory element binding protein 2): ISO from ClinVar PMID:19822871
- Helz2 (helicase with zinc finger 2, transcriptional coactivator): ISO from ClinVar PMID:19822871
- Hspa5 (heat shock protein family A (Hsp70) member 5): IEP PMID:21094208
- Kcnq2 (potassium voltage-gated channel, subfamily Q, member 2): ISO from ClinVar PMID:19822871
- Kctd7 (potassium channel tetramerisation domain containing 7): ISO from ClinVar PMID:22606975; ISO from ClinVar PMID:22748208
- Lama5 (laminin, alpha 5): ISO from ClinVar PMID:25921748
- Lime1 (Lck interacting transmembrane adaptor 1): ISO from ClinVar PMID:19822871
- Mefv (Mediterranean fever): ISO from ClinVar PMID:25741868
- Mfsd8 (major facilitator superfamily domain containing 8): ISO from ClinVar PMID:17564970; ISO from ClinVar PMID:18850119; ISO from ClinVar PMID:19201763
- Mir133a-2 (microRNA 133a-2): ISO from ClinVar PMID:25921748
- Mir1a-1 (microRNA 1a-1): ISO from ClinVar PMID:25921748
- Mrgbp (MRG/MORF4L binding protein): ISO from ClinVar PMID:25921748
- Ntsr1 (neurotensin receptor 1): ISO from ClinVar PMID:25921748
- Ogfr (opioid growth factor receptor): ISO from ClinVar PMID:25921748
- Ppdpf (pancreatic progenitor cell differentiation and proliferation factor): ISO from ClinVar PMID:19822871
- Ppt1 (palmitoyl-protein thioesterase 1): ISO from ClinVar PMID:10191107
- Ppt2 (palmitoyl-protein thioesterase 2): IAGP from MouseDO; IMP PMID:11717424
- Ptk6 (PTK6 protein tyrosine kinase 6): ISO from ClinVar PMID:19822871
- Rbbp8nl (RBBP8 N-terminal like): ISO from ClinVar PMID:25921748
- Rps21 (ribosomal protein S21): ISO from ClinVar PMID:25921748
- Sod2 (superoxide dismutase 2, mitochondrial): ISO PMID:12946273
- Srms (src-related kinase lacking C-terminal regulatory tyrosine and N-terminal myristylation sites): ISO from ClinVar PMID:19822871
- Stmn3 (stathmin-like 3): ISO from ClinVar PMID:19822871
- Tcfl5 (transcription factor-like 5 (basic helix-loop-helix)): ISO from ClinVar PMID:25921748
- Tpd52l2 (tumor protein D52-like 2): ISO from ClinVar PMID:19822871
- Tpp1 (tripeptidyl peptidase I): ISO from CTD PMID:10320038; ISO from ClinVar PMID:10330339
- Zbtb46 (zinc finger and BTB domain containing 46): ISO from ClinVar PMID:19822871
- Zfp512b (zinc finger protein 512B): ISO from ClinVar PMID:25921748
- Zgpat (zinc finger, CCCH-type with G patch domain): ISO from ClinVar PMID:19822871

Further genes annotated to more specific terms (17):
Clcn6 Fis1 Gfap Glb1 Grn Gsk3b Mapk1 Mapk3 Mfn1 Parp1 Ppargc1a Rps6kb1 Sirt1 Smpd1 Stx6 Syp Tfam
